Organism: Homo sapiens
Source: ChEA3 tissue library, other lower GI
Content: genes co-expressed with the factor in samples of this tissue

Co-expressed genes (300):
INPP5F, MIB1, FRS2, SMARCAD1, ATF2, RCBTB2, ZMYND11, MEX3C, ZNF354C, MAP3K7, SMARCA5, ZFR, ZNF300, SMAD5, SAMTOR, HECTD2, MED23, TOP2B, QSER1, DZIP3, RYK, CDK14, NEMP1, ASF1A, SOS1,
GTF3C4, KLF12, SMAD4, EIF4G2, PRKD3, CCDC14, CEP120, DESI2, PYGO1, RNF38, ZKSCAN8, HLTF, XPO4, TNPO1, ZFP1, SP3, LATS1, TMEM106B, NEDD1, TOPBP1, TTC3, RBBP9, SMARCA1, CAMSAP2, MATR3,
ZYG11B, INTS6L, SPIN1, FUBP1, EPC2, LRP6, GMPS, PCNX4, RFX7, HCFC2, CPSF6, CSDE1, FKTN, EPM2AIP1, HNRNPLL, RBM12, PTAR1, UBTD2, TWSG1, UBE3A, DCLRE1A, YWHAQ, ZC3H11A, UBXN2B, ZNF12,
GNPDA2, TNKS, SPRED1, INTS8, PPIP5K2, ATP11C, XPO1, ZSCAN26, ZBTB33, ZNF25, PLEKHA8, LANCL1, SLC71A1, ZNF644, FIGNL1, ZFP62, QKI, ZDHHC17, FAM171B, RBM26, TASOR, ZNF510, ZFP28, TUSC3, WDR26,
HAUS6, BMPR2, ZNF146, POGLUT3, DCAF16, ZNF184, ST6GALNAC3, ZNF697, NAP1L3, CASD1, RBPJ, MANEA, CUL4B, MARCHF7, ZNF260, WDR47, ATF7IP, TIA1, NFYA, GPRASP2, FBXO11, FAM13B, IPO11, GSK3B, CLOCK,
RB1, GPRASP3, TRPC1, TNKS2, RBM27, PRKCI, OSBPL8, TENT2, PLRG1, LNPK, MSH2, ZNF286A, SLC39A10, CDK19, SS18, LEMD3, TRIM33, ATP7A, KLHL7, SLC22A15, BCLAF1, CAND1, ZBTB41, POLR2M, PPP3CB,
PJA2, AFF4, WDR48, UBE4A, NHLRC2, AKAP11, ZBTB44, BPNT2, RAD21, ACAP2, SF3B1, PDS5A, ST6GAL2, PAIP1, NLGN1, ZNF518B, SENP6, WDR36, POT1, ITGB1, PDGFC, GPR180, G3BP1, CDC23, DMTF1,
OXR1, WDR41, MTMR6, MAPK8, ZNF148, BRWD3, ZNF17, SCYL2, ABCE1, TSPYL5, ZNF45, BMI1, ZFYVE9, MTMR2, CCNC, HS2ST1, CHML, ZNF227, EFCAB7, ZNF84, LIN9, ZXDB, CACHD1, RHOBTB1, SENP1,
NCBP1, POLR2B, AQR, TADA1, IMPACT, CACNA2D1, HACE1, ZMYM2, ZFP69B, PRKAR1A, LTN1, CUL3, HSPA13, ATMIN, MSL2, WDFY1, TMEM168, SEC24B, EIF2AK2, CRYZP1, SNX13, FBXO3, FBXO30, BRAF, MED13,
DIS3, MEX3B, ZNF709, ZNF627, CGGBP1, MAP4K5, GOPC, ZBTB11, ETAA1, RASA1, ARL5B, ZNF678, SLC30A6, HSPA4, NDC1, MAP4K3, SCFD1, ZNF711, RPRD1A, WAC, LNPEP, RNF150, DDX17, RNF139, ANKRD13C,
TMED8, CUL2, ZMYM4, TRAPPC11, C18orf54, RMP64, ATAD1, BTBD1, KATNAL1, FAM8A1, KLHL15, GUF1, B3GLCT, CEP170, GABPA, PCDH15, CEP85L, CCDC88A, RAB22A, TRAPPC13, CENPI, NUP54, NUP58, DNA2, TRIM37,
UBA6, CACUL1, PTBP2, G2E3, PKD2, SOCS5, EIF3E, ABCA11P, RLIM, UBXN7, OSBPL9, TRUB1, LZTFL1, TIGD7, PRRC1, SLC25A40, FAM20B, SMIM13, VPS54, POLI, MTX3, YTHDC2, ZNF181, HP1BP3, CNOT6

Transcription factor: VEZF1 (vascular endothelial zinc finger 1)
